KRTAP19-7 (Homo sapiens): relations recorded in curated interaction databases

KRTAP19-7 interacts with AMPD2 (BioGRID) [PMID 33961781]; ANGEL2 (BioGRID) [PMID 33961781]; ANKS1A (BioGRID) [PMID 32296183]; ARGLU1 (BioGRID) [PMID 33961781]; ARID5A (IntAct/BioGRID) [PMID 32296183]; ARMC7 (IntAct/BioGRID) [PMID 32296183]; ATN1 (IntAct) [PMID 32814053]; ATPAF2 (IntAct/BioGRID) [PMID 32296183]; ATXN1L (IntAct/BioGRID) [PMID 32296183]; AZI2 (BioGRID) [PMID 33961781]; BAHD1 (IntAct/BioGRID) [PMID 32296183]; BHLHE40 (IntAct/BioGRID) [PMID 32296183]; C11orf16 (BioGRID) [PMID 32296183]; CAMK2A (IntAct/BioGRID) [PMID 32296183]; CAMK2B (IntAct/BioGRID) [PMID 25416956]; CATSPER1 (IntAct/BioGRID) [PMID 32296183]; CCDC24 (IntAct/BioGRID) [PMID 32296183]; CCNK (IntAct/BioGRID) [PMID 32296183]; COL8A1 (IntAct/BioGRID) [PMID 32296183]; CRYAA (IntAct) [PMID 32814053]; CYSRT1 (IntAct/BioGRID) [PMID 32296183]; DAB1 (IntAct/BioGRID) [PMID 25416956]; DAZAP2 (IntAct/BioGRID) [PMID 32296183]; DCUN1D5 (BioGRID) [PMID 33961781]; DDX46 (BioGRID) [PMID 33961781].
KRTAP19-7 interacts with DIDO1 (BioGRID) [PMID 33961781]; DNM2 (IntAct) [PMID 32814053]; DTX2 (IntAct/BioGRID) [PMID 32296183]; ESF1 (BioGRID) [PMID 33961781]; EVX2 (IntAct/BioGRID) [PMID 32296183]; FAM136A (BioGRID) [PMID 33961781]; FAM168A (IntAct/BioGRID) [PMID 32296183]; FGFR3 (IntAct) [PMID 32814053]; FOXD2 (IntAct/BioGRID) [PMID 32296183]; FOXH1 (IntAct/BioGRID) [PMID 32296183]; FOXI1 (IntAct/BioGRID) [PMID 32296183]; GEMIN4 (BioGRID) [PMID 33961781]; GEMIN6 (BioGRID) [PMID 33961781]; GLIS2 (IntAct/BioGRID) [PMID 32296183]; GNE (IntAct/BioGRID) [PMID 32296183]; GRN (IntAct) [PMID 32814053]; GSN (IntAct) [PMID 32814053]; GSX1 (IntAct/BioGRID) [PMID 32296183]; HABP4 (BioGRID) [PMID 33961781]; HELZ (BioGRID) [PMID 33961781]; HOMER3 (IntAct/BioGRID) [PMID 32296183]; HOXA1 (IntAct/BioGRID) [PMID 32296183]; HSF4 (IntAct/BioGRID) [PMID 32296183]; HSPB1 (IntAct) [PMID 32814053]; IRX6 (IntAct/BioGRID) [PMID 32296183].
KRTAP19-7 interacts with IWS1 (BioGRID) [PMID 33961781]; KIF1B (IntAct) [PMID 32814053]; KLK6 (IntAct) [PMID 32814053]; KPRP (IntAct/BioGRID) [PMID 32296183]; KRT34 (IntAct/BioGRID) [PMID 32296183]; KRTAP10-8 (IntAct/BioGRID) [PMID 32296183]; KRTAP12-3 (IntAct/BioGRID) [PMID 32296183]; KRTAP12-4 (IntAct/BioGRID) [PMID 32296183]; KRTAP26-1 (IntAct/BioGRID) [PMID 32296183]; KRTAP3-3 (IntAct/BioGRID) [PMID 32296183]; KRTAP6-3 (BioGRID) [PMID 32296183]; KRTAP9-2 (IntAct/BioGRID) [PMID 32296183]; LONRF1 (IntAct/BioGRID) [PMID 32296183]; MAPK1IP1L (IntAct/BioGRID) [PMID 32296183]; MGAT5B (BioGRID) [PMID 32296183]; MIPEP (BioGRID) [PMID 33961781]; MKRN3 (IntAct/BioGRID) [PMID 32296183]; NAF1 (IntAct/BioGRID) [PMID 32296183]; NEU4 (IntAct/BioGRID) [PMID 32296183]; NKAPD1 (BioGRID) [PMID 33961781]; NLN (BioGRID) [PMID 33961781]; NOTO (IntAct/BioGRID) [PMID 32296183]; NOXA1 (IntAct/BioGRID) [PMID 32296183]; OMA1 (BioGRID) [PMID 33961781]; OTUD4 (BioGRID) [PMID 33961781].
KRTAP19-7 interacts with OTX1 (IntAct/BioGRID) [PMID 32296183]; PATZ1 (IntAct/BioGRID) [PMID 32296183]; PAX7 (IntAct/BioGRID) [PMID 32296183]; PHF8 (BioGRID) [PMID 33961781]; PITX1 (IntAct/BioGRID) [PMID 32296183]; PITX2 (IntAct/BioGRID) [PMID 32296183]; PLSCR3 (IntAct/BioGRID) [PMID 32296183]; PLSCR4 (IntAct/BioGRID) [PMID 32296183]; POLR1E (BioGRID) [PMID 33961781]; POLR2J (BioGRID) [PMID 33961781]; POU2AF1 (IntAct/BioGRID) [PMID 32296183]; POU4F2 (IntAct/BioGRID) [PMID 32296183]; PROP1 (IntAct/BioGRID) [PMID 32296183]; PRPF38B (BioGRID) [PMID 33961781]; PRR13 (IntAct/BioGRID) [PMID 32296183]; PSMB1 (IntAct/BioGRID) [PMID 32296183]; PSMB2 (IntAct/BioGRID) [PMID 32296183]; RBMXL1 (BioGRID) [PMID 33961781]; RBPMS (IntAct/BioGRID) [PMID 25416956, 32296183]; RBPMS2 (IntAct/BioGRID) [PMID 32296183]; RHOXF2 (IntAct/BioGRID) [PMID 25416956, 32296183]; RNF11 (IntAct) [PMID 32814053]; RNF44 (IntAct/BioGRID) [PMID 32296183]; ROR2 (IntAct/BioGRID) [PMID 32296183]; RP9 (BioGRID) [PMID 33961781].
KRTAP19-7 interacts with RRP36 (BioGRID) [PMID 33961781]; SMN1 (IntAct/BioGRID) [PMID 32296183, 32814053]; SMN2 (IntAct/BioGRID) [PMID 32296183, 32814053]; SNIP1 (BioGRID) [PMID 33961781]; SPAG8 (IntAct/BioGRID) [PMID 32296183]; SPMIP9 (IntAct/BioGRID) [PMID 32296183]; TBK1 (BioGRID) [PMID 33961781]; TCAP (IntAct/BioGRID) [PMID 32296183]; TCF7L2 (IntAct/BioGRID) [PMID 32296183]; TEKT5 (IntAct/BioGRID) [PMID 32296183]; TFAP2D (IntAct/BioGRID) [PMID 32296183]; TJP2 (BioGRID) [PMID 33961781]; TLE5 (IntAct/BioGRID) [PMID 32296183]; TLX3 (IntAct/BioGRID) [PMID 32296183]; TNIP1 (IntAct/BioGRID) [PMID 32296183]; TOLLIP (IntAct/BioGRID) [PMID 32296183]; TPRX1 (IntAct/BioGRID) [PMID 32296183]; UTP11 (BioGRID) [PMID 33961781]; VAC14 (IntAct/BioGRID) [PMID 25416956, 32296183]; VENTX (IntAct/BioGRID) [PMID 32296183]; VGLL3 (IntAct/BioGRID) [PMID 32296183]; VPS37C (IntAct/BioGRID) [PMID 32296183]; WDR46 (BioGRID) [PMID 33961781]; WFS1 (IntAct) [PMID 32814053]; ZGPAT (BioGRID) [PMID 33961781].
KRTAP19-7 interacts with ZIC1 (IntAct/BioGRID) [PMID 32296183]; ZMPSTE24 (BioGRID) [PMID 33961781].